Hexose Catabolic Process (GO:0019320)
Homo sapiens, Enrichr library GO Biological Process 2026

Set type: genes annotated to a Gene Ontology biological process
Resource: http://www.geneontology.org/

Genes (18):
FUT1, FUT4, GLB1, FUT6, FUT8, GCK, GLB1L2, LRP5, GALE, FUT5, POFUT3, FUT2, GLB1L3, GLB1L, FUT7, HSD17B14, FUT9, TKTL1
